Gene list: HP_INTERVERTEBRAL_DISK_DEGENERATION
Species: Homo sapiens
Database: MSigDB 2026.2.Hs, Human Phenotype Ontology
Description: Intervertebral disk degeneration. The presence of degenerative changes of intervertebral disk. [https://orcid.org/0000-0002-0736-9199]
Exact source: HP:0008419

Members (7):
- HGD (homogentisate 1,2-dioxygenase)
- TBX1 (T-box transcription factor 1)
- MATN3 (matrilin 3)
- LMNA (lamin A/C)
- MIR140 (microRNA 140)
- SMAD2 (SMAD family member 2)
- SMAD3 (SMAD family member 3)
